PMC10223558__F6
Homo sapiens, Harmonizome dataset PFOCR Pathway Figure Associations 2024

Identification of key hub genes (Pathway Figure Optical Character Recognition, )

Study: PMC10223558
Link: https://pfocr.wikipathways.org/figures/PMC10223558__F6.html
Set type: pathway
Association: protein-pathway associations extracted from figures in published literature
Measurement: association by literature curation

Genes (78):
- ACE (angiotensin I converting enzyme)
- ACTA2 (actin alpha 2, smooth muscle)
- ADAMTS10 (ADAM metallopeptidase with thrombospondin type 1 motif 10)
- ADAMTS12 (ADAM metallopeptidase with thrombospondin type 1 motif 12)
- ADAMTSL1 (ADAMTS like 1)
- ALOX5AP (arachidonate 5-lipoxygenase activating protein)
- ANGPT2 (angiopoietin 2)
- CALML3 (calmodulin like 3)
- CCL2 (C-C motif chemokine ligand 2)
- CD34 (CD34 molecule)
- CHAD (chondroadherin)
- COL1A1 (collagen type I alpha 1 chain)
- COL1A2 (collagen type I alpha 2 chain)
- COL3A1 (collagen type III alpha 1 chain)
- COL5A2 (collagen type V alpha 2 chain)
- COL6A3 (collagen type VI alpha 3 chain)
- COL9A2 (collagen type IX alpha 2 chain)
- CXCL10 (C-X-C motif chemokine ligand 10)
- CXCL12 (C-X-C motif chemokine ligand 12)
- CXCL14 (C-X-C motif chemokine ligand 14)
- CXCR3 (C-X-C motif chemokine receptor 3)
- CXCR4 (C-X-C motif chemokine receptor 4)
- DAPK1 (death associated protein kinase 1)
- ELN (elastin)
- GATA4 (GATA binding protein 4)
- GGT5 (gamma-glutamyltransferase 5)
- GGT6 (gamma-glutamyltransferase 6)
- GRB10 (growth factor receptor bound protein 10)
- GRIN1 (glutamate ionotropic receptor NMDA type subunit 1)
- GSTA3 (glutathione S-transferase alpha 3)
- GSTA4 (glutathione S-transferase alpha 4)
- IBSP (integrin binding sialoprotein)
- ICAM1 (intercellular adhesion molecule 1)
- IFIT1 (interferon induced protein with tetratricopeptide repeats 1)
- IGF1 (insulin like growth factor 1)
- IGF2 (insulin like growth factor 2)
- IGF2R (insulin like growth factor 2 receptor)
- IGFBP1 (insulin like growth factor binding protein 1)
- IGFBP2 (insulin like growth factor binding protein 2)
- IGFBP3 (insulin like growth factor binding protein 3)
- INPP5D (inositol polyphosphate-5-phosphatase D)
- ITGA10 (integrin subunit alpha 10)
- ITGAM (integrin subunit alpha M)
- ITGB2 (integrin subunit beta 2)
- LAMA3 (laminin subunit alpha 3)
- LMOD1 (leiomodin 1)
- LOX (lysyl oxidase)
- LUM (lumican)
- MGST2 (microsomal glutathione S-transferase 2)
- MMP13 (matrix metallopeptidase 13)
- MMP3 (matrix metallopeptidase 3)
- MYC (MYC proto-oncogene, bHLH transcription factor)
- MYLK (myosin light chain kinase)
- NANOG (Nanog homeobox)
- NR4A3 (nuclear receptor subfamily 4 group A member 3)
- PCOLCE2 (procollagen C-endopeptidase enhancer 2)
- PDGFD (platelet derived growth factor D)
- PECAM1 (platelet and endothelial cell adhesion molecule 1)
- PIK3CG (phosphatidylinositol-4,5-bisphosphate 3-kinase catalytic subunit gamma)
- PLA2G3 (phospholipase A2 group III)
- PLAUR (plasminogen activator, urokinase receptor)
- PLCB1 (phospholipase C beta 1)
- POU5F1 (POU class 5 homeobox 1)
- PRKAA2 (protein kinase AMP-activated catalytic subunit alpha 2)
- RASGRP3 (RAS guanyl releasing protein 3)
- RGS14 (regulator of G protein signaling 14)
- RPS6KA5 (ribosomal protein S6 kinase A5)
- SERPINB7 (serpin family B member 7)
- SERPINE1 (serpin family E member 1)
- SERPINH1 (serpin family H member 1)
- TGFBI (transforming growth factor beta induced)
- THBS2 (thrombospondin 2)
- TIMP1 (TIMP metallopeptidase inhibitor 1)
- TNF (tumor necrosis factor)
- TSPAN33 (tetraspanin 33)
- VIM (vimentin)
- WNT4 (Wnt family member 4)
- WNT5B (Wnt family member 5B)
